Organism: Mus musculus (genes given as human orthologs)
Source: Harmonizome dataset Allen Brain Atlas Adult Mouse Brain Tissue Gene Expression Profiles
Set type: tissue
Association: gene-tissue associations by differential expression of gene across tissues
Measurement: gene expression by in situ hybridization

High expression (1643):
CYP8B1, NEU4, RNF212, FSCN3, GUCY2F, SNAI3, SLFN12L, PRRX1, SOX9, KDELR2, LCN6, CD70, CDCA2, TRIM40, HNRNPR, CD40LG, SMYD1, GNA14, ACOT9, MAP4K1, CENPE, TRAPPC3L, GORAB, STKLD1, INTS2,
CETN1, ANKRD29, SLC16A12, PLIN1, ZWILCH, HEPACAM2, POLR1F, ATP12A, LOC102723899, ACAD10, C1orf52, H2BC4, CCDC121, SPMIP8, CNTLN, ARFIP1, MS4A2, PI4K2B, CCDC57, OSMR, DEPDC1, SEC14L3, SULT2B1, ITIH1, NME8,
TLR1, PLEK, MGME1, CRYBG1, FGF4, ITGA1, FPR2, BMP2K, KIRREL2, CIB1, TNF, DUOXA2, BCDIN3D, DMRT1, PNMA5, CD22, ERAS, LDHC, SYCE3, ANKFN1, CD19, DCX, CRPPA, IREB2, MCL1,
CDO1, DNASE1L2, GRAMD2A, SLC10A6, PLAU, CHRNA10, TRIM8, MIEF1, SENP1, RAB5IF, HTR7, PROKR2, ACTL7A, TMEM81, YDJC, PPP1R3B, PEBP4, MED20, IPO13, ACSM4, GLYCTK, NCAPG2, JAK1, FABP6, TEPSIN,
DMRTA1, PHF6, CRB1, PUSL1, IL20RB, HEMGN, EEF1AKMT2, TMCO6, SOX4, LARP7, PRCP, SYNPR, DNMT1, ANGPTL1, ZNF407, SSPN, ZSCAN12, BTBD7, DTD2, IGSF3, PBX3, AP4E1, GRK4, TMEM170A, MAN2C1,
HAS2, MRPL41, IL1A, LRR1, KIF26A, CDHR2, PIF1, CABP2, OR13J1, EGLN3, MARS2, MATN3, STEAP3, LIN54, TOP2B, HUS1B, SMIM20, AFG2A, RBM44, IGFBP1, NR1I2, GNG4, CASP14, TADA2A, SIPA1L1,
KYAT1, GNRH1, ATAD2, KLHL14, AKAP8L, TNFSF4, ACVR2B, MYORG, FBXL14, MAEL, GP6, VCL, TNNI3K, EFNA4, EZH2, SFMBT1, TAS2R13, IZUMO1R, KHDC4, CFAP90, ADAMTS7, TNPO1, CIMIP5, BAMBI, NBEAL2,
VSIG1, TSHZ1, YES1, KIF2B, MRPL57, CDK19, CD2, BRAT1, KRT6B, DPP6, PCDHA9, SCAF11, TRPA1, TLR2, OOSP2, TPP2, TCP11L2, CYP27B1, SIRT4, IST1, BUB1B, VAMP5, ZNF286A, PRP4K, NAALAD2,
ALG8, CIMIP4, KLRB1, CDC6, DCLRE1A, SPACA1, SLC12A1, DCLK2, TERB2, OIP5, MS4A13, ALKBH1, LRP5, SLF2, CCNT2, DCLK1, TGM6, CIMIP6, PHF21A, BPIFA2, CYP4F2, SIM2, SMARCAL1, OTOS, ZNF202,
VWC2L, CIC, GARIN5B, GLTPD2, OXTR, SMARCA4, DDX28, H1-3, YTHDC1, TEX35, CHST4, HTR2B, MED22, TAFA3, ROBO2, TRIML1, METAP1D, GLI1, GCDH, KNG1, FAM229B, P2RY1, XRN1, CLCA2, LYG2,
ABT1, BLOC1S3, TCF15, SERINC5, TRDMT1, CLEC10A, CSNK2A1, RRM2B, TMEM221, SMARCAD1, SYT6, MARVELD2, CDH1, TMEM236, UQCR10, DNHD1, KBTBD12, AMZ1, GAPT, GANC, ZFP62, PRPSAP1, ZFP36L2, ZDHHC13, SP4,
ANTXR1, OR52B2, BACH2, GIGYF1, TRAFD1, AOC3, HMGN1, DYNLT2B, CRHR1, LTBR, DPPA2, HSPBAP1, ZCCHC24, NUP107, SIRT1, CACNG2, SLC22A16, KLHL38, ZNF205, NPHP1, FAM89A, GATC, PCDHA10, GADL1, FGF16,
UPP2, ELL3, MCM7, SCAMP2, MEIS2, RAP2A, LRIF1, LHX9, OTOA, BEND7, TTC8, CASP8AP2, CD177, SLC22A14, CACNA1D, PLAA, LPAR6, TBPL1, EYA3, PTPRH, UQCRQ, PTGR1, USP6NL, STARD6, ABCA12,
SAG, STOX2, HNRNPH1, H2AC25, OTX1, INS, CHD3, ZMIZ2, WIZ, TSLIG3A, PBK, VPS37B, TANGO6, TRIM47, TNFRSF8, GPRC5B, CAPN6, ASB10, SLC17A5, USF2, TMEM52, GIMAP6, PRR16, TMCO5A, TLR8,
VWDE, PSTPIP1, URM1, IL36B, PRDM1, A3GALT2, H2AC4, KIF2A, TLR7, PLD1, SCUBE2, SNTG2, SNAPC5, TNNT2, GAREM1, MMP19, KCNK6, CR2, DLL1, SPNS3, DLGAP4, RIPK1, SNX9, ATXN3, SPATA46,
TREM2, MCM3AP, HDDC2, CDK13, GAD1, TMA7, TSPAN12, RAD17, CIAO2A, VPS50, SARNP, SNAPC2, SYNGAP1, CXorf65, ZEB1, SRRM4, HPSE2, ADAMTS19, TET1, SH3BP4, TRIM6, LYRM1, LCLAT1, INHBA, SP7,
SASH3, PTP4A1, MACROD2, MALT1, NASP, C8A, NABP1, SCGB3A2, RASA2, UHRF2, TMEM253, FGF12, CDIN1, SRSF2, LRRC30, DPP4, NKAPL, RAC2, PUS3, ZBTB41, PPM1E, NFXL1, PCBP3, ABR, PRMT7,
KRT7, TP53I13, TM7SF2, RGL1, NFATC2, DOCK8, HCN3, METTL2A, FIGLA, ATG5, PTGIS, XPO5, FAM135A, PHC1, C2orf81, ZNF22, FANCB, CEP89, SEMA3G, CEACAM19, CDH17, KCNA10, RNASEL, ANKEF1, C1QTNF9B,
CPNE4, HPSE, RRP9, NRROS, RASA1, CASC3, ABCB11, IFT140, IQCF1, ZNF668, INTS10, BLM, NECTIN1, PANX1, FLVCR1, SPMIP9, IL1RN, SPAG11B, ARHGEF16, OTOP1, LGSN, SLC11A1, BCL11A, SIX2, ZNRF1,
USP43, PGLYRP3, SLC9A9, TMEM107, SLCO2B1, CCNA1, ANKRD23, KCNF1, MAB21L3, CLVS1, STAT5B, MYBPHL, KCNV1, EPO, MDH1B, CERS3, NUBPL, NUP93, ZNF560, GRB2, MGMT, SFPQ, PPEF1, MAMDC2, OSR2,
EHF, ETFBKMT, TXK, CDC42EP1, RAB3D, OR7A17, NDST4, SLC12A6, CCDC116, TMC2, BPTF, VSIG2, OSGEPL1, ABHD13, GALNTL6, RADIL, CCDC134, WDR48, KDM3A, HACD2, NFKBIB, KLHL1, NDNF, ZNF3, C11orf96,
KCNK7, ZDHHC24, CACNG5, PRSS16, BIRC7, UGT2A1, TADA3, KCNB2, ZSWIM9, DESI1, PLEKHH2, ATP6V1G3, EML5, FIRRM, PCDHGA9, CYP3A7, FSTL4, DHX29, SPMIP5, SYMPK, ASB7, UPF3B, CRX, MAP6D1, HNRNPA2B1,
ADRA1A, SYT10, CHMP2B, BOLA1, H2BC17, HEY2, POLD3, CFAP300, TMEM181, PIP4K2A, NUP133, MBD4, OXGR1, ACP3, SLC26A5, PIK3CB, GABRR1, DPP10, BRMS1, LEP, PTPN21, STXBP3, TNFSF8, SLC16A7, TMPRSS15,
ADAM21, TRIP6, SLFNL1, SP2, C1orf162, TMEM39B, POLR3B, PHKA1, ENTPD8, KDM6B, PAX1, TREM1, SIAH1, NOCT, CACNG4, KLF11, RAD51C, TSPEAR, SCFD2, DCLRE1C, GRXCR1, DPEP2, UBE2M, GPSM1, COMMD10,
ARF5, LIN7C, CLCN1, KCNK9, CISD3, LCN2, TCF23, DRD3, NXPE4, PKD2, SREBF1, COLEC10, GPR61, AURKC, CNN3, LYPLAL1, ASB12, LUC7L3, GSDMA, RNF7, CXCL17, SOX6, SH3TC1, NEMP2, PAOX,
SLC16A8, YBX1, SPRED3, ZFP82, CELF2, RBM3, USP30, NEIL1, NEK8, ZDHHC8, CPA6, SGCZ, ITGA6, TNXB, DPY19L1, TLCD3A, RUNX1T1, MED13, MMS19, APC, GPR141, BTAF1, RSBN1, TCF12, NINJ2,
ACIN1, RGMB, SP8, ACSF3, CEP295, EID2B, SLC34A2, ZNF148, SLC16A3, TEX38, KLHL31, HFM1, ATP2B4, OR10A2, S100G, PPP1R3F, NRIP3, CD3D, CCDC88A, SMIM8, DCTPP1, MEI4, OR10Q1, CHIC2, ACMSD,
CFAP69, NMB, XPA, LAS1L, RNF223, AIMP1, CACTIN, OR2V2, SLC12A9, TOPBP1, ZNF583, ARB2A, UBP1, SMARCE1, SPATA32, SRD5A2, CD2BP2, KCNH5, TBC1D21, DFFB, EVI2B, SLFN5, IL21R, USP12, TNFRSF10A,
ITGBL1, MAP3K1, SKIC3, HHEX, TCFL5, RORC, C1QTNF7, LRRIQ3, LAMA3, F7, SEC14L2, ELP6, TTYH3, EHHADH, CYTH1, MAZ, RNF146, LEO1, TNMD, CMTM2, UBQLN3, EFCAB6, FXN, TOMM40, SLCO4C1,
MORN5, DNAL4, ADAMTS5, ERICH6, PLA2G2D, FBXL7, CPNE6, BPIFB6, GPR180, DEPDC1B, KDM4C, PPIC, KMT2C, KIAA0513, TBL1XR1, PNPLA1, ABL2, ITGAV, TFPI2, FOS, ANKRD1, MPP2, QRICH2, ABCC9, ZNF335,
DACT1, CNGA1, IL6, CNOT9, RPL7L1, PLPPR5, CDHR1, PROCR, CNNM4, FCER1A, C11orf68, PRIM1, RAB11A, ZNF496, CSNK1D, OR10V1, SCAP, SMAD9, STX2, TFF3, MAP10, SLC75A1, GATB, PLEKHA1, RASA3,
FAM171B, USP51, ACOT4, INPPL1, SLC35G6, PUM1, PPP1R26, NQO2, SEMA3A, SLC6A19, UMOD, FASTKD3, SAFB2, ITSN2, TSPAN31, ZNF558, MMP20, LRRC26, SPIC, CDCA8, PPP3CC, RUSC1, ZDHHC19, GZMH, ADGRB1,
PLP2, CLDN4, CFAP58, LRFN3, FLVCR2, TUBD1, VAMP3, MMP1, MFGE8, ZC3H11A, KCTD19, RINT1, ARX, MTR, CPA5, PCDHGA11, TBC1D23, METTL24, RFC2, CHRNA3, RAB19, H2BC18, ZMYND11, KLK9, RRAGD,
HSF1, ACKR2, UBD, SIX5, NTN3, CLDN22, RELB, KLHL27, GCNT1, FREM2, HAT1, KANK3, GALC, FAM184A, THBS1, TRIM33, ZNF780A, TRMO, GALNT7, PLA2G4F, DUSP14, FEZ1, LITAF, DLG2, RHOBTB3,
NFKBID, SLX9, DHRS3, ART1, C16orf96, LYPD5, TLL2, HEATR5B, CENPC, COL23A1, COX7A1, SNX24, SREBF2, SBF2, PCDHB5, SCGN, AP3S1, FDXACB1, PPFIBP1, PAN3, DNM1, DLGAP3, LSM11, HAS1, C9orf43,
GATA1, TMEM45A, NFATC1, CSDC2, HUWE1, GPR174, DESI2, CASP16P, PPIL4, ABCC8, FOXN4, KIRREL1, PPM1J, TTPAL, CCSAP, PCDHB3, NOTO, EPPIN, GK5, FBXO7, ZNF287, OVCH2, HEXD, UBE2W, TBX21,
PTGER2, ZP3, AUTS2, SUCLG2, STXBP4, BCAR3, BRINP2, SMIM7, KCND1, TRIM65, DNAJC24, MYO1A, ANKLE2, LCA5, TIGD5, F2RL3, EFCAB5, ACSS3, KCNH3, DMGDH, TXNDC16, LRRC8B, GLIPR2, IFITM5, LIPH,
SEPHS1, CCDC33, PCDHB11, HDAC5, GLI2, SYVN1, TMEM35A, HLTF, PAX6, SLC16A5, PTPDC1, SLC2A12, ZNF778, SHC4, BRPF3, CRLS1, CAMK1, KHDRBS1, SLC35B3, SERTAD4, FAM47A, QSOX2, BPIFB4, CHRNA2, TOB1,
CLASP1, SRD5A1, LGR6, MKNK2, SP3, HOXC8, NAALADL1, DLX1, TPH1, PYCR1, DCAKD, G6PC2, GRM8, ARV1, TM7SF3, PIGA, ZFP1, SI, PDSS2, AEBP2, IL27RA, MYRF, EIF2AK4, ENDOV, PER1,
PKP1, STAT4, ZKSCAN5, ADAM20, STK40, DNA2, ZNF800, EOMES, GOLGA7B, RNASEH2B, IKZF4, KCNU1, HMGCLL1, PGLS, UGGT2, ABHD16B, HOXA10, VWA2, TPGS1, APOLD1, CTBS, WDR25, CFAP77, TBC1D30, OSBP,
PLEKHA2, ZBTB38, NEDD1, PAN2, NEK9, NIBAN1, ZNF830, SCRT2, ANAPC11, TAF15, GLDC, PCDH20, TMEM243, ZNF146, CDON, REM2, PACSIN2, CDH26, GCFC2, DNAJC5G, NPHS1, TMEM71, SNX7, NCF4, HTRA2,
CD248, VEGFD, ZNF462, ZEB2, PALM3, ZNF592, TRIM44, USP13, CCDC27, PLCG1, CYP20A1, GOLGA4, CDK6, TLR5, ATP11C, HS1BP3, RASSF9, PPP1R3C, CHCHD7, H2BC7, GPR50, OR8D4, AMIGO1, DMAC1, CLIC1,
NTRK2, CSF2RA, ANO6, BST1, LCN10, GNAI3, GFER, ATXN1, NANOS1, GNGT1, C2CD5, UGT2B17, CAMSAP3, NOP14, DNAJB5, MYBL2, AQR, JAK2, COMMD9, ACR, PIBF1, ATP10B, VSTM2B, NDUFAF8, CXXC1,
GGA2, SCEL, LMCD1, CDK2AP2, WNK4, UPF1, FXYD5, CPLX4, CENPO, NUMA1, HFE, FAM20C, GOLPH3L, DSCAML1, GRIP2, COG3, WDR20, OR6B1, CCDC17, CMKLR1, TMEM91, ZNF469, CHMP6, CRABP1, NR0B2,
SH2B2, ORC4, HNMT, BATF2, RARRES1, SEC14L1, CPA4, KRT40, C11orf91, CCDC9B, SCN3B, ERVFRD-1, PIGG, INO80, RAB23, OR10S1, RALB, CAPN7, PHF14, TSTD2, PCDHB8, KIAA0040, SPTBN4, CIRSR, LMNB2,
IRAK4, NLRC5, CXADR, INPP5J, SLC27A1, POLA1, CHRNB1, KIAA0753, STXBP6, HPGDS, CACNA1H, ODAD3, GAL3ST1, DDX17, TGIF2, LCN8, HEMK1, DLX2, TERF2, PCDHGA12, HERPUD2, OR1I1, RASL11B, CRMP1, ZNF513,
CRY1, PRRC2C, RGR, CCDC154, ALG10, MAGEB18, FABP1, CDK4, KY, GPRC5A, SFRP4, PTGES, CDK12, ADCY8, PTPRN, SIK2, SAFB, NRG4, MRGPRX1, PRDM4, GPANK1, CPVL, TWNK, TIAL1, TOP1,
CES5A, CCDC12, OR6K2, NPM2, CACNA1S, SFI1, FBXL9P, CSNK1A1, GGT6, PLEKHM3, BCL2A1, DLC1, CHDH, DLG1, CBFA2T3, MPDU1, CEP85, KLF3, CDC42SE1, TP63, CIP2A, ENDOU, ZNF445, PITPNM3, LALBA,
ELFN2, SLC25A27, HTRA4, QKI, TEKTL1, TMEM131L, ATM, DLGAP2, MRPL38, CDC42EP3, PROP1, BRCC3, HSPA12B, UBA7, CD36, SLC7A7, MAP7, MED9, RPL7, SP6, SLMAP, GBP5, MTRFR, WTAP, SHKBP1,
IL40, LIG4, SPATA22, MAT2A, PATL1, MACO1, YWHAE, NLRP6, RAPGEF1, SUN1, USP27X, INTS14, SLC25A19, ZNF266, CYP2F1, CDKN2A, ACOT1, CNPPD1, USP7, B3GNT3, RASEF, CDS1, NHLRC2, ERI1, C1QTNF4,
MKRN2OS, ADAM2, CRTAC1, WDFY1, RAPGEFL1, SYTL5, BUD13, PARPBP, AIP, DUOX1, BCOR, CLIP4, DHRS9, AASDHPPT, RRAS, PRSS37, MYO3A, TAB2, RALGPS1, OXSM, RBM20, TSLIG3B, GAL3ST2, PPARA, PGK2,
EDNRB, PIRT, POGK, TBL1X, ZBTB5, SIAH2, SMC3, NCOA5, NUP35, IRF4, NAV1, PAK6, CCDC106, NUP214, ALAS2, OR4D6, NNMT, IFT27, FMN2, PSAPL1, COQ3, NEIL2, USP29, SOX14, XRCC3,
NPFFR2, GPHB5, SFTPA1, RAB8A, FST, DNAJC19, TP53BP2, GOLGA1, GINS3, AKAP14, VAMP7, TRAF3, DMAC2L, ABCC12, CNTNAP2, ZNF608, MESP1, NEUROD2, IFFO1, CIMAP1C, CACNA1E, KCNK4, FOSL1, TMEM165, OPCML,
MEGF6, ARNT, PCDHB2, ZNF595, ANKRD34C, MARK3, NAA25, GPRIN1, CNTROB, TXNDC9, FGF7, MMP21, COL4A4, GATAD2B, PEX26, SCML4, ZNF664, CREB1, GATA6, ARHGEF17, LOC100129520, PDE6H, FOXA3, TP73, C11orf52,
SEC24C, CREB3, PCDHGA10, PPP6R1, PRR9, UBN1, SARS2, ZP1, DTYMK, XYLB, MTAP, TMEM151A, SMC4, KLHL25, ORC2, SOST, TMEM179B, FAM163B, MAN2A1, STK4, VPS9D1, RASSF8, EPC2, LRBA, DAPK3,
CHCHD5, SRGAP3, MXRA8, CPB2, MYCBP, KBTBD7, COMMD3-BMI1, PRCC, LLPH, AHSG, GDPD5, BTBD16, PCLO, SELENOV, NET1, PTN, TTLL6, TMEM273, TNIP3, SEBOX, LOC728763, CEP170, QRFP, NR4A1, TEX264,
MYF6, SNW1, COX10, CSGALNACT1, IL17RE, MSL1, OCLN, PTPRT, ST6GALNAC3, H2AJ, PHF3, LRRC55, PCED1A, B3GNT4, JPH4, NPR1, CNTNAP3, ACP6, GLIPR1L2, MXD4, UXT, SERTAD3, SWSAP1, CYTIP, PRMT2IP,
CTBP2, KIF16B, BHMT2, AGBL3, UNK, KCNQ1, ZNF655, EMX2, AIG1, C1QTNF12, AP3S2, FSTL5, ATP10A, VPS33B, CIDEA, RAB40B, SHLD2, TMEM139, NSRP1, TNFSF15, BCL2L13, MGA, SORCS2, PI16, RLIM,
TMEM231, POLR3D, ADTRP, REG1A, AIPL1, PCYT1A, TRIP13, PIERCE2, ZBTB43, HIVEP2, ZFP57, LRRC7, SNX18, P2RY13, OR52L1, CLCF1, TRIM45, DEPTOR, E2F5, CARD6, CCDC157, SHC1, TNNC1, TINAG, HMBS,
IRF7, RAB44, GADD45G, KCND3, RBM26, UBTF, AMN, C1QTNF6, TIAM1, GPR156, NCCRP1, SLC4A11, HTR2A, CFAP70, EIF4A1, SLC23A3, TMEM62, C2orf76, CYP1A2, IGF2BP2, HAUS3, TJP1, ARSI, OR56A3, LGR5,
URI1, C17orf75, BBS1, RAPGEF6, CBLL1, MRC1, GPATCH2L, HEYL, USP24, CPNE8, PHC2, POPDC1, PTDSS2, RRAGA, FCF1, TOMM40L, CWC27, KCTD2, ZFP36L1, SLC25A30, KRT36, NUDT5, ARG2, AMELY, SAPCD2,
PPP1R16B, LATS1, S1PR4, KRT39, ANKRD42, PCDHGA1, SYNRG, HYCC1, KBTBD11, MAPKBP1, PRKAR2A, ACTL6A, TRIM26, ARL14, DLGAP1, PLB1, ZNF235, KLF1, UBALD2, HERC4, SEC22A, CLEC4A, FAM174C, GSX1, PM20D2,
KAT6A, FURIN, ARHGAP6, PNP, DNASE2B, ZNF503, LRRC56, UBE2D3, CSTF2T, ATN1, MFSD2B, ZBTB39, FSCN2, NPC1L1, SLC38A11, C5, COL24A1, DNAJC16, RAI2, IL17RC, CHST14, BORCS8, SMAD4, PTPN2, EXOSC2,
GSE1, TENT5D, PTPRO, FCAMR, NAPEPLD, WDR19, PNLIPRP1, NAIF1, PSRC1, CCDC191, GRIA2, LY6G5C, IQCC, PTBP2, IGLON5, EGR2, GTF2E2, CPSF4, MYCL, SOX30, CLCN3, ZC4H2, OR2T6, RIC1, PRICKLE2,
PSORS1C2, PROK2, CACNB3, GID4, EFNB1, CASP9, TKTL1, HOXA6, STK11IP, PIK3AP1, SLC67A2, ERICH1, ADAM18, KCNH2, BRAP, MBOAT1, NMUR1, CCDC80, ADAM33, FRZB, CDKN1A, SNRNP40, PSMD5, LRRC2, UBE3D,
GPR132, CPA2, FILIP1, FGD1, ZSCAN21, GP1BA, GRB14, KRTAP15-1, NOBOX, TMEM131, TNFAIP8, CNOT11, SLITRK4, EYA1, INAVA, GLS2, LYZL4, SNUPN

Gene list: external part of AOD
